Phenotype: thoracic adult muscle precursor cell
Species: Drosophila melanogaster
Database: FlyBase phenotype annotations (phenotypic class, or the anatomical structure affected)
Description: Any embryonic precursor cell of adult muscle (FBbt:00003232) that is part of some thoracic segment (FBbt:00000016).
Identifier: FBbt:00003233
Synonyms: adult thoracic myoblast
Parent terms: is a embryonic precursor cell of adult muscle; part of thoracic segment

Genes whose perturbation gives this phenotype (1):
- cv (crossveinless): cv<43> PMID:19244280
